CCNDBP1
Homo sapiens, Enrichr library BioPlex 2017

Set type: proteins that physically interact with the named protein or belong to its complex
Resource: http://bioplex.hms.harvard.edu/

Genes (14):
ATXN2, CERK, INO80E, JUN, MAN1B1, MCRIP2, MDM4, NFRKB, POGK, RPLP0, SEC14L1, TFPT, UHRF1, ZNF627
